# retinitis pigmentosa 96

Organism: Xenopus tropicalis
Source: Alliance of Genome Resources disease annotations
Evidence codes: IEA electronic annotation

A retinitis pigmentosa characterized by difficulty with night vision and progressive visual field constriction beginning as early as the third decade of life, but most patients retain good visual acuity into the seventh decade that has material basis in heterozygous mutation in the SAG gene on chromosome 2q37.

Associated genes (1):
- sag (S-antigen visual arrestin): implicated via orthology, IEA based on SAG (Hsa)

Identifier: DOID:0061104
Synonyms: autosomal dominant retinitis pigmentosa 96; RP96
Parent terms: is a autosomal dominant disease; is a retinitis pigmentosa
